# fetal akinesia deformation sequence syndrome 1

Organism: Homo sapiens
Source: Alliance of Genome Resources disease annotations
Evidence codes: IAGP association of genotype and phenotype

A fetal akinesia deformation sequence that has material basis in homozygous or compound heterozygous mutation in the MUSK gene on chromosome 9q31.3.

Associated genes (1):
- MUSK (muscle associated receptor tyrosine kinase): implicated, IAGP

Identifier: DOID:0111377
Synonyms: arthrogryposis multiplex congenita, pulmonary hypoplasia; Arthrogryposis multiplex congenita, pulmonary hypoplasia, cryptorchidism, and unusual ophthalmological findings; Arthrogryposis multiplex congenita with pulmonary hypoplasia; FADS1; Fetal Akinesia Deformation Sequence 1; Fetal akinesia sequence
Parent terms: is a autosomal recessive disease; is a fetal akinesia deformation sequence syndrome
